Organism: Mus musculus
Source: miEAA, miRTarBase mature

microRNAs (3):
mmu-miR-224-5p, mmu-miR-3065-5p, mmu-miR-3470a

microRNA set: 2022-03-01 00:00:00
